Organism: Homo sapiens
Source: Comparative Toxicogenomics Database

Marker or mechanism genes (6):
- ALX1 (ALX homeobox 1): OMIM 613456
- ALX3 (ALX homeobox 3): PMID 19409524
- ALX4 (ALX homeobox 4): OMIM 613451
- EFNB1 (ephrin B1): PMID 15166289
- IRX5 (iroquois homeobox 5): PMID 22581230
- SIX2 (SIX homeobox 2): PMID 18570229

Disease: Frontonasal dysplasia
Identifier: MESH:C538065
